Organism: Gallus gallus
Source: Gene Ontology annotations
Aspect: biological process
Evidence codes: IEA electronic annotation

Genes annotated directly (1):
- VPS54 (VPS54 subunit of GARP complex): involved in, IEA

GO term: post-embryonic forelimb morphogenesis
The process, occurring after embryonic development, by which the anatomical structures of the forelimb are generated and organized. The forelimbs are the front limbs of an organism.
Identifier: GO:0035128
Parent terms: is a post-embryonic limb morphogenesis; is a forelimb morphogenesis
